Set: 2,4-Diisocyanato-1-methylbenzene CTD 00006908
Species: Homo sapiens
Database: Enrichr library DSigDB
Set type: genes related to a drug: targets, kinase assay hits, perturbation signatures and literature links
Resource: http://tanlab.ucdenver.edu/DSigDB/DSigDBv1.0/

Genes (31):
- IL1A (interleukin 1 alpha)
- CYP1A1 (cytochrome P450 family 1 subfamily A member 1)
- NAT1 (N-acetyltransferase 1)
- IL4 (interleukin 4)
- IL1B (interleukin 1 beta)
- CXCL8 (C-X-C motif chemokine ligand 8)
- VEGFA (vascular endothelial growth factor A)
- NOS2 (nitric oxide synthase 2)
- NOS3 (nitric oxide synthase 3)
- GSTP1 (glutathione S-transferase pi 1)
- IL6 (interleukin 6)
- NAT2 (N-acetyltransferase 2)
- HLA-DQB1 (major histocompatibility complex, class II, DQ beta 1)
- EGFR (epidermal growth factor receptor)
- ALB (albumin)
- AHR (aryl hydrocarbon receptor)
- MMP9 (matrix metallopeptidase 9)
- TNF (tumor necrosis factor)
- MAPK1 (mitogen-activated protein kinase 1)
- CYP3A4 (cytochrome P450 family 3 subfamily A member 4)
- GSTM1 (glutathione S-transferase mu 1)
- KRT14 (keratin 14)
- ESR1 (estrogen receptor 1)
- CCL5 (C-C motif chemokine ligand 5)
- ICAM1 (intercellular adhesion molecule 1)
- SULT1A1 (sulfotransferase family 1A member 1)
- CSF2 (colony stimulating factor 2)
- NFE2L2 (NFE2 like bZIP transcription factor 2)
- TIMP1 (TIMP metallopeptidase inhibitor 1)
- MAPK3 (mitogen-activated protein kinase 3)
- KRT19 (keratin 19)
